Organism: Xenopus tropicalis
Source: Gene Ontology annotations
Aspect: biological process
Evidence codes: IBA biological aspect of ancestor

Genes annotated directly (3):
- flvcr1 (FLVCR choline and heme transporter 1): involved in, IBA
- slc25a20 (solute carrier family 25 (carnitine/acylcarnitine translocase), member 20): involved in, IBA
- slc25a20l (solute carrier family 25 (carnitine/acylcarnitine translocase), member 20, gene 2): involved in, IBA

Further genes annotated to more specific terms (44):
timm21, slc25a29, mpc1, tomm40, timm17a, timm17b, timm9, dnlz, dnajc15, MGC108450, tomm7, grpel1, pam16, romo1, ucp2, tomm20, dnajc19, ucp3, sfxn3, slc25a15.2, sfxn4, timm29, ucp1, mpc2, LOC100495907,
grpel2, slc25a39, tomm40l, slc25a40, tomm70, tomm22, timm10b, timm22, timm50, sfxn2, timm10, chchd4, hspd1, timm23, sfxn5, sfxn1, slc25a38, timm44, aifm1

GO term: mitochondrial transport
Transport of substances into, out of or within a mitochondrion.
Identifier: GO:0006839
Parent terms: is a intracellular transport
Child terms with annotated genes: mitochondrial transmembrane transport (36); mitochondrial protein import pathway (27)
